Organism: Danio rerio
Source: FishEnrichr library Anatomy GeneRIF Predicted zscore
Set type: genes predicted for the term from their co-expression with genes already linked to it

Genes (34):
- hmcn2 (hemicentin 2)
- gsk3ba (glycogen synthase kinase 3 beta, genome duplicate a)
- greb1 (growth regulating estrogen receptor binding 1)
- fbn3 (fibrillin 3)
- gli1 (GLI family zinc finger 1)
- frem3 (Fras1 related extracellular matrix 3)
- neurog1 (neurogenin 1)
- fgfr2 (fibroblast growth factor receptor 2)
- notch3 (notch receptor 3)
- dld (deltaD)
- fras1 (Fraser extracellular matrix complex subunit 1)
- isl2a (ISL LIM homeobox 2a)
- lama5 (laminin subunit alpha 5)
- gli2b (GLI family zinc finger 2b)
- cdh2 (cadherin 2, type 1, N-cadherin (neuronal))
- nr2f1a (nuclear receptor subfamily 2, group F, member 1a)
- frem1b (Fras1 related extracellular matrix 1b)
- gbx2 (gastrulation brain homeobox 2)
- mmp15b (matrix metallopeptidase 15b)
- tfap2c (transcription factor AP-2 gamma (activating enhancer binding protein 2 gamma))
- lama1 (laminin subunit alpha 1)
- ptch2 (patched 2)
- pou3f2b (POU class 3 homeobox 2b)
- hoxd4a (homeobox D4a)
- meis1b (Meis homeobox 1 b)
- epha4a (eph receptor A4a)
- cdon (cell adhesion associated, oncogene regulated)
- lamb1a (laminin subunit beta 1a)
- zbtb16a (zinc finger and BTB domain containing 16a)
- gli2a (GLI family zinc finger 2a)
- znf503 (zinc finger protein 503)
- col4a6 (collagen, type IV, alpha 6)
- mdka (midkine a)
- boc (BOC cell adhesion associated, oncogene regulated)

Set: hindbrain
